Organism: Homo sapiens
Source: Enrichr library lncHUB lncRNA Co-Expression
Set type: genes whose expression correlates most with the named gene across public RNA-seq samples
Resource: https://amp.pharm.mssm.edu/lnchub/

Genes (100):
- ADGRE1 (adhesion G protein-coupled receptor E1)
- ADGRE2 (adhesion G protein-coupled receptor E2)
- AGO4 (argonaute RISC component 4)
- ANKRD44 (ankyrin repeat domain 44)
- AOAH (acyloxyacyl hydrolase)
- ARHGAP30 (Rho GTPase activating protein 30)
- ARHGAP9 (Rho GTPase activating protein 9)
- ARRDC5 (arrestin domain containing 5)
- ATG16L2 (autophagy related 16 like 2)
- ATP8B4 (ATPase phospholipid transporting 8B4 (putative))
- BEND2 (BEN domain containing 2)
- BIN2 (bridging integrator 2)
- BTBD18 (BTB domain containing 18)
- BTG1 (BTG anti-proliferation factor 1)
- BTK (Bruton tyrosine kinase)
- C11orf21 (chromosome 11 open reading frame 21)
- C11orf65 (chromosome 11 open reading frame 65)
- C16orf54 (chromosome 16 open reading frame 54)
- C6orf58 (chromosome 6 open reading frame 58)
- CARD8 (caspase recruitment domain family member 8)
- CCDC200 (coiled-coil domain containing 200)
- CCNL1 (cyclin L1)
- CD300E (CD300e molecule)
- CD300LB (CD300 molecule like family member b)
- CD33 (CD33 molecule)
- CD53 (CD53 molecule)
- CFP (complement factor properdin)
- CIROZ (ciliated left-right organizer protein containing ZP-N domains)
- CLEC12A (C-type lectin domain family 12 member A)
- CNTRL (centriolin)
- CRLF3 (cytokine receptor like factor 3)
- DMXL2 (Dmx like 2)
- DOCK2 (dedicator of cytokinesis 2)
- DOCK8 (dedicator of cytokinesis 8)
- DPEP2 (dipeptidase 2)
- EBLN2 (endogenous Bornavirus like nucleoprotein 2)
- EVI2B (ecotropic viral integration site 2B)
- FCN1 (ficolin 1)
- FGR (FGR proto-oncogene, Src family tyrosine kinase)
- FLI1 (Fli-1 proto-oncogene, ETS transcription factor)
- FMNL1 (formin like 1)
- FYB1 (FYN binding protein 1)
- GAB3 (GRB2 associated binding protein 3)
- GAPT (GRB2 binding adaptor protein, transmembrane)
- GCNT7 (glucosaminyl (N-acetyl) transferase family member 7)
- IKZF1 (IKAROS family zinc finger 1)
- IL17RA (interleukin 17 receptor A)
- INPP5D (inositol polyphosphate-5-phosphatase D)
- IRAK3 (interleukin 1 receptor associated kinase 3)
- ITGAL (integrin subunit alpha L)
- LAIR1 (leukocyte associated immunoglobulin like receptor 1)
- LCP1 (lymphocyte cytosolic protein 1)
- LCP2 (lymphocyte cytosolic protein 2)
- LILRA1 (leukocyte immunoglobulin like receptor A1)
- LILRA6 (leukocyte immunoglobulin like receptor A6)
- LILRB2 (leukocyte immunoglobulin like receptor B2)
- MEFV (MEFV innate immunity regulator, pyrin)
- MNDA (myeloid cell nuclear differentiation antigen)
- MPEG1 (macrophage expressed 1)
- MS4A4E (membrane spanning 4-domains A4E)
- MYO1F (myosin IF)
- NAIP (NLR family apoptosis inhibitory protein)
- NCKAP1L (NCK associated protein 1 like)
- NFAM1 (NFAT activating protein with ITAM motif 1)
- NFATC1 (nuclear factor of activated T cells 1)
- NLRP3 (NLR family pyrin domain containing 3)
- NPIPB9 (nuclear pore complex interacting protein family member B9)
- PARVG (parvin gamma)
- PEAK3 (PEAK family member 3)
- PIK3CG (phosphatidylinositol-4,5-bisphosphate 3-kinase catalytic subunit gamma)
- PLEK (pleckstrin)
- POU2F2 (POU class 2 homeobox 2)
- PTPRC (protein tyrosine phosphatase receptor type C)
- RASGRP2 (RAS guanyl releasing protein 2)
- RASGRP4 (RAS guanyl releasing protein 4)
- RCSD1 (RCSD domain containing 1)
- RGS18 (regulator of G protein signaling 18)
- RIPOR2 (RHO family interacting cell polarization regulator 2)
- RNASE2 (ribonuclease A family member 2)
- RPA4 (replication protein A4)
- SIRPB2 (signal regulatory protein beta 2)
- SIRPD (signal regulatory protein delta)
- SPDYE1 (speedy/RINGO cell cycle regulator family member E1)
- SPDYE16 (speedy/RINGO cell cycle regulator family member E16)
- SPDYE2 (speedy/RINGO cell cycle regulator family member E2)
- SPDYE2B (speedy/RINGO cell cycle regulator family member E2B)
- SPDYE5 (speedy/RINGO cell cycle regulator family member E5)
- SPDYE6 (speedy/RINGO cell cycle regulator family member E6)
- SRGN (serglycin)
- SSH2 (slingshot protein phosphatase 2)
- STK17B (serine/threonine kinase 17b)
- TAS2R41 (taste 2 receptor member 41)
- TAS2R60 (taste 2 receptor member 60)
- TET2 (tet methylcytosine dioxygenase 2)
- TLR8 (toll like receptor 8)
- TMEM71 (transmembrane protein 71)
- TRAF3IP3 (TRAF3 interacting protein 3)
- TRPM5 (transient receptor potential cation channel subfamily M member 5)
- USP15 (ubiquitin specific peptidase 15)
- WDFY2 (WD repeat and FYVE domain containing 2)

Gene set: LINC01619
